Gene set: T47D
Species: Homo sapiens
Database: Harmonizome dataset CCLE Cell Line Gene CNV Profiles
Set type: cell line
Association: gene-cell line associations by copy number variation of gene across cell lines
Measurement: copy number variation by microarray

High copy number (968):
EMC8, CLMB, MIR1910, GINS2, GSE1, GARIN6, FAM157A, NUTM2A-AS1, MIR100, MIRLET7A2, BLID, MIR100HG, MIR125B1, SORL1, LINC01278, MIR4697, IGSF9B, TBCEL, B3GAT1, B3GAT1-DT, HYLS1, PUS3, DDX25, THYN1, LOC100128239,
ACAD8, JAM3, PATE4, NCAPD3, STT3A, ACRV1, CHEK1, PATE2, PATE1, EI24, FEZ1, PATE3, CDON, KIRREL3-AS2, OR8D4, OR6X1, OR4D5, OR6T1, OR6M1, TMEM225, OR10S1, SC5D, OR10G7, OR10G4, OR8D2,
OR10G9, OR8B2, OR8B4, OR8B3, OR10G8, OR8G1, OR8G5, VWA5A, OR8B8, OR8D1, SPA17, FYRD1, PANX3, SIAE, OR8B12, OR8A1, TOPAZ1, SPATA19, MIR138-1, PCDHA11, ABHD5, SNX19, ESAM, VSIG2, NRGN,
MSANTD2, VPS26B, RPUSD4, TMEM218, ROBO3, HEPACAM, ROBO4, HEPN1, GSEC, SIRAL1, SRPRA, TIRAP, FOXRED1, DCPS, CCDC15, KIRREL3-AS3, MIR3167, GLB1L3, SENCR, ZNF35, ZNF197, ZNF660, FLI1, KCNJ1, KCNJ5-AS1,
KCNJ5, ARHGAP32, TP53AIP1, NFRKB, APLP2, TMEM45B, ADAMTS15, ST14, PRDM10-DT, ADAMTS8, ZBTB44, OR8G2P, PAK2, CEP19, SENP5, PIGX, SNRK, LSG1, FAM43A, MELTF-AS1, MGC2889, ATP13A5, PLAAT1, ATP13A3, GP5,
ATP13A3-DT, LRRC15, CPN2, LINC00887, HES1, TMEM44-AS1, TMEM44, TECTA, MELTF, MIR4797, DLG1-AS1, MIR4493, HSPA8, BSX, LOC341056, CLMP, GRAMD1B, SNRK-AS1, ANO10, NCBP2, NCBP2AS2, PIGZ, ZNF445, TCAIM, ST3GAL4,
PKNOX2, BARX2, ZKSCAN7, XXYLT1, PRDM10, NRROS, BDH1, PCYT1A, LINC00885, TM4SF19, DYNLT2B, TM4SF19-DYNLT2B, SLC51A, RNF168, UBXN7, ZDHHC19, SMCO1, WDR53, LOC100507391, FYTTD1, OPA1-AS1, RPL35A, JHY, UBASH3B, GRIK4,
POMGNT2, GASK1A, SLC37A2, ZNF202, SCN3B, SEC22C, SS18L2, VIPR1, LOC647323, DPPA2P3, IQGAP2, MIR922, LRCH3, LMLN, OPA1, ACAP2, RUBCN, CRTAM, HIGD1A, NKTR, CYP8B1, ZNF662, KRABD1, ACKR2, ZBTB47,
CCDC13, CCDC13-AS1, KLHL40, HHATL, KIRREL3, LYZL4, TNK2, ARHGEF12, DRC9, ANKRD18DP, CCK, PLAG1, APRG1, MIR128-2, HNRNPA1P33, NPY4R, FAM47B, ATP13A4, GOLGA4, AGAP4, FAM47A, TMEM47, MAGEB16, CFAP47, LINC01281,
DUSP21, CYBB, DYNLT3, XK, FAM47C, TRAK1, VILL, MIR26A1, MIR346, RGR, GPR15LG, GHITM, LRIT2, LRIT1, DCLK3, EPM2AIP1, ETS1, TRIM64, MID1IP1, TRANK1, LINC00865, DIPK2B, OTC, PPP1R2C, LOC100506497,
TRIL, GLB1L2, ARPP21, MLH1, ZFAND4, LRRFIP2, OR13A1, CPVL, WASH2P, DDX11L2, ALOX5, SLC22A14, SLC22A13, OPN4, MYD88, OXSR1, ACAA1, DLEC1, PLCD1, LINC00842, GLUD1, SNCG, ADIRF, MMRN2, RPP30,
ANKRD1, LINC00858, HTR7, GRID1-AS1, CDHR1, CEP55, NUDT9P1, STAC, LINC00502, GPR34, GPR82, NYX, MARCHF8, FLJ37201, KIF20B, PPP1R3C, TNKS2, FGFBP3, MIR107, BTAF1, MARK2P9, PANK1, KRABD4, MB21D2, FUNDC1,
SRPX, NDP, MAOB, MAOA, RPGR, MIR3156-1, CYP26C1, CYP26A1, HHEX, MARCHF5, DNTT, NAALADL2-AS3, TRA2B, OPALIN, DGKG, IGF2BP2-AS1, TM9SF3, MIR4789, TLL2, CPEB3, WAPL, BMPR1A, AGAP11, FAM25A, LDB3,
FBXO45, CYP2C8, CYP2C9, PCGF5, LOC253573, CREB5, MYOF, CYP2C18, USP9X, LOC100132831, DDX3X, TMEM72, SLC16A12, IFIT5, ITGA9, ULK4, IFIT1B, IFIT1, ETV5, MAGED1, NUDT11, PORCN, ADIPOQ-AS1, GPKOW, OTUD5,
GRIPAP1, PRICKLE3, TFE3, PLP2, SYP, PRAF2, CCDC120, KCND1, FTSJ1, WDR45, SLC38A5, H2AP, EXOC6, CASK, LANCL3, XAGE5, ANKRD30BP3, PIK3AP1, ENTPD1, GOLGA8T, WASHC2C, CXCL12, KIF11, LGI1, RBP4,
PDE6C, BLNK, NMRAL2P, KCTD3, MIR3157, APOD, IGF2BP2, MAP3K13, OPCML, CC2D2B, CHST7, XYLB, FFAR4, PYDC2, NDUFB8, HECTD2, SEC31B, HECTD2-AS1, LIPM, LIPJ, LIPF, LIPN, BCOR, MPC1L, CXorf38,
ATP6AP2, MED14, CYP2C19, GMNC, RNLS, ZNF22, ZNF22-AS1, DEPP1, RASSF4, NR0B1, ECT2, ADIPOQ, ZNF674-AS1, SNORD2, IFIT2, IFIT3, KNG1, SPATA16, BMP15, DGKK, NCEH1, DLG1, GSPT2, EBP, GLOD5,
GAGE12H, WAS, GAGE12G, TBC1D25, GAGE12E, GAGE12D, SUV39H1, GAGE12B, NUDT10, GAGE6, GAGE1, GAGE12C, RBM3, WDR13, GAGE13, PCSK1N, TIMM17B, UXT-AS1, CXXC1P1, PPP1R3F, PAGE1, MAGIX, FOXP3, GAGE12I, GAGE12F,
GAGE12J, GAGE2D, GAGE4, ERAS, GAGE7, GAGE2A, PIM2, GAGE8, GAGE2E, GAGE2B, GAGE2C, PQBP1, GAGE5, SLC35A2, UXT, IDE, DNAJB11, SLIT1-AS1, LIPK, SPANXN5, LIPA, LCOR, EFHC2, FETUB, AHSG,
SNORA12, CWF19L1, NFKBIZ, CCSER2, LOC152225, SENP2, LOC100130539, HNRNPA3P1, FRA10AC1, UTS2B, ZNF485, ZNF32-AS1, ZNF32-AS2, ZNF32, ZNF32-AS3, ZNF518A, EHHADH-AS1, EHHADH, TMEM41A, LIPH, ACSM6, OSTN, PDLIM1, CCDC50, ST6GAL1,
LOXL4, MIR1287, CNNM1, SLC9A7, RP2, LINC01545, WNT8B, CNNM2, BLOC1S2, AS3MT, CYP17A1, CRYGS, TBCCD1, OLMALINC, SCD, HIF1AN, BORCS7-ASMT, BORCS7, MIR4679-2, MIR4679-1, ANKRD22, FAS-AS1, FAS, ACTA2, NKX2-3,
LINC00840, LINC00619, PIPSL, MIR4678, MAGEB1, MAGEB2, MAGEB3, MAGEB4, KDM6A, SNORA81, SNORA4, SNORA63, MIR1248, ZNF674, TFRC, CCNB3, AKAP4, TMEM212, GHSR, TNFSF10, ZNF182, ELK1, CFP, CCDC22, GATA1,
HDAC6, ZNF81, SSX5, XAGE3, PRRG1, CHUK, CPN1, ERLIN1, KCNIP2, KCNIP2-AS1, ZMAT3, FGF8, OGA, NPM3, NOC3L, NOLC1, PPRC1, ZPLD1, RSU1P2, MINPP1, HELLS, PCDHA10, PLCE1-AS1, CH25H, TBL1XR1,
FRAT1, STAMBPL1, HPS6, ARHGAP19, PPP1R2, BTRC, PLD1, EYS, GRID1, CTNNB1, R3HCC1L, ABCF3, DVL3, AP2M1, LINC00841, EIF2B5, HTR3E, GOT1, HTR3D, ABCC5-AS1, ABCC5, HPS1, MIR4685, PYROXD2, PARL,
MAP6D1, EPHB3, PPP4R3C, KLLN, CFL1P1, PKD2L1, MAGEF1, MIR548F5, ENTPD7, CUTC, ALDH18A1, TCTN3, COX15, SNAR-I, SLC25A28, ATAD1, GK, TASL, VPS8, MIR3158-1, MIR3158-2, ZNF41, ARAF, TIMP1, MIR4769,
SHROOM4, FBXW4, DPCD, POLL, PAGE4, EIF4A2, RFC4, SNORD66, THPO, CHRD, CLCN2, POLR2H, FAM131A, SSX1, CACNA1F, SSX3, SLC35G1, MIR1224, VWA5B2, ALG3, CAMK2N2, ELOVL3, PITX3, ECE2, ZNF487,
SORBS1, ZNF239, LDB1, CSGALNACT2, RASGEF1A, TBC1D12, FXYD4, MARVELD1, HNRNPF, C10orf62, ANKRD2, C3orf70, PLCE1, FRAT2, PAPSS2, MMS19, RPL22L1, LINC01014, EIF5A2, JADE3, RGN, KLHL24, HTR3C, ASAH2, GOLGA7B,
CRTAC1, VENTXP1, USH2A, LOC100288814, LINC00578, FAM245A, TAB3, SMC1A, HSD17B10, RIBC1, KDM5C, TSPYL2, GPR173, SYN1, ZNF157, SNORA11C, USP27X, USP27X-DT, MIR660, MIR532, MIR362, MIR500B, MIR500A, MIR188, MIR502,
MIR501, PSMD2, EIF4G1, ZNF630, SSX8P, SSX7, IL1RAP, ARMH3, DNMBP, DNMBP-AS1, MCCC1, DCUN1D1, ATP11B, PEX5L, SFRP5, ZFYVE27, CCNJ, MORN4, PI4K2A, HOGA1, UBTD1, FAM9A, LAMP3, FBXL15, PSD,
NFKB2, KCNMB2, RRP12, B3GNT5, CUEDC2, C10orf95, MIR146B, C10orf95-AS1, MIR569, KLHL6, USP11, CDK16, UBA1, INE1, ACTR1A, NDUFB11, RBM10, YEATS2, DCAF8L2, MAGEB10, MAGEB6, MAGEB18, TRIM8, ENTPD1-AS1, LOC220729,
SHROOM2, MIR221, MIR222, IQSEC2, CLCN5, LBX1-AS1, LBX1, ABCC2, USP13, ACTL6A, GBF1, NDUFB5, MRPL47, TTC14, CCDC39, AVPI1, KCNK2, PGAM1, EXOSC1, ZDHHC16, SLC2A2, TNIK, SLC68A1, DCAF8L1, ARL3,
TMEM72-AS1, MFN1, GNB4, ZNF639, WBP1L, ASAH2B, FAM9B, DLG2, FTHL17, MIR98, MIRLET7F2, FNDC3B, KAZALD1, MRPL43, LZTS2, SFXN3, PDZD7, SEMA4G, MIR608, TWNK, TLX1, TLX1NB, HRG, NUTM2A, ANOS1,
VCX3B, KCNMB3, A1CF, SNHG33, SUFU, MCF2L2, ARHGAP19-SLIT1, SLIT1, SLC7A14, OR4A15, SLF2, DNAJC19, SFXN2, FXR1, PAX2, CLCN4, GPR143, MIR605, DBX1, HCCS, AMELX, TSPAN7, TRIM51HP, FLJ46066, MIR5100,
SOX2, SOX2-OT, TRIM48, SCARNA23, BMS1, VCX2, MIR651, SH3BP5-AS1, NR2C2, CAPN7, COL6A4P1, FGD5-AS1, RBSN, MRPS25, SH3BP5, CLDN11, RET, OR4A16, OR4C46, LINC00839, ZNF37BP, TBL1X, WWC3, HPSE2, TSPAN14,
FGD5, SKIL, POLA1, ARX, TRIM49, PRKCI, ZNF33B, SLC6A6, PCDHA4, PCDHA3, PCDHA6, PCDHA1, PCDHA5, PCDHA2, PCDHA7, PDK3, SUPT20HL1, OR4A5, CCDC174, MSL3, SH2D4B, PCDHA8, PCDHA9, NRG3, MIR4767,
SSX6P, XPC, LSM3, CSTF2T, PCYT1B, CTDSPL, SGMS1, TMEM43, CHCHD4, SLC6A5, GPR160, LOC100128164, SAMD7, SEC62, LRRIQ4, GRIP2, CBLL2, PRDX4, EIF2S3, ZFX-AS1, SUPT20HL2, HTATIP2, FGF12, FAM194C, HUWE1,
LINC01203, YY2, TLR7, PRXL2A, PHC3, FAM120C, LRRC34, LRRC31, FGD5P1, PHEX-AS1, PHEX, KLHL15, PTCHD1, ZFX, CXorf58, ACOT9, EGFL6, GEMIN8, VGLL4, FAM9C, HDAC11, MKRN2, FANCF, ATXN3L, TMEM40,
CNKSR2, PRMT3, NUP210, SNORD98, TAMM41, MYNN, ACTRT3, TERC, MKRN2OS, TET1, TSEN2, WNT7A, TIMP4, PPARG, TPRXL, ANO5, DDX53, APOO, SYN2, SLC17A6, TCEANC, GLRA2, TLR8, TLR8-AS1, NLGN1,
TMSB4X, ARHGAP22, MALAT1, PUDP, CCDC179, SPIN4, SVIP, GAS2, GS1-600G8.3, SNORA7A, RPL32, CAND2, KLHL34, MBTPS2, SMPX, PRPS2, PDE4DIP, DNA2

Low copy number (601):
DNAJC18, LPIN2, ZNF443, KCNQ4, NTN1, LOC727896, CAPN12, EMILIN2, IFFO1, GAPDH, SPSB2, C12orf57, ATN1, SCARNA10, NCAPD2, MRPL51, VAMP1, PTPN6, CD27-AS1, MIR200C, CD27, TAPBPL, MIR141, RPL13P5, DSTNP2,
ENO2, SCARNA12, PHB2, LRRC23, NANOG, NANOGNB, C1RL-AS1, CD163, C1R, EMG1, CLSTN3, C1RL, RBP5, PEX5, C1S, LPCAT3, ACSM4, DPPA3, GDF3, CLEC4C, APOBEC1, C3AR1, ZNF705A, FOXJ2, POU5F1P3,
CD163L1, CLEC4A, NECAP1, ING4, LAG3, PTMS, PIANP, CD4, ACRBP, SCARNA11, LPAR5, NOP2, CHD4, MLF2, LCA5L, PLEKHG6, TNFRSF1A, SCNN1A, CLEC6A, CLEC4D, CLEC4E, MFAP5, AICDA, PHC1, M6PR,
LINC00987, PZP2P, A2M-AS1, PZP, LINC00612, CLEC2A, CLEC2B, CLEC7A, CLEC9A, KLRF2, KLRF1, CLEC1A, CLEC12A, CLEC12B, CLEC2D, KLRD1, KLRC4, GABARAPL1, KLRK1, KLRC4-KLRK1, MAGOHB, TAS2R50, RIMKLB, PRR4, PRH1,
TAS2R13, TAS2R10, TAS2R9, TAS2R7, TAS2R8, KLRA1P, TAS2R14, PRH2, STYK1, KLRC3, SMCO3, WBP11, H4C16, H2AJ, ERP27, TAS2R30, TAS2R42, C12orf60, ART4, LTBR, PRB3, PRB4, DDX47, RPL13AP20, MANSC1,
LOH12CR2, RERG, MIR614, LOC100506314, GPRC5D, PLBD1, GALNT5, TPI1, FAM66C, ZNF384, GPR162, P3H3, GNB3, USP5, CDCA3, SLC2A3, FAM90A1, FAM86FP, CLEC1B, CD69, A2ML1, ARHGDIB, GUCY2C, MGP, LINC01252,
DDX12P, LRP6, MIR613, CDKN1B, CREBL2, GPR19, PDE6H, LOC374443, ATF7IP, KLRG1, TAS2R20, YBX3, TMEM52B, KCNA1, KCNA5, COPS7A, A2M, CLECL1, KLRC1, SYT6, TAS2R31, DUSP16, APOLD1, MICU3, PRB1,
PARP11, LINC01559, EMP1, ADAP1, HTR7P1, ZNF737, RPRD1A, ZNF826P, HEBP1, TIGAR, FGF23, FGF6, DYRK4, GALNT8, FERRY3, RAD51AP1, NDUFA9, ZNF444, KCNA6, CPE, DOCK11, CD9, OLR1, KLRB1, LOC284344,
PSG4, PSG5, FAM234B, GSG1, MIR210HG, MIR210, LOC143666, AKAP3, TAS2R46, CNTLN, PRKCE, PPP1R14C, PRMT8, NTF3, SH3RF2, OR51A7, PHRF1, LCE1E, ZNF365, LCE1D, LINC00937, VWF, GABRB3, BCL2L14, TAS2R19,
SLC2A14, BORCS5, ANO2, LIPC, CRACR2A, ZAN, CBR3-AS1, ZFP14, UNC5C, SLC19A1, IL1RN, MECP2, GRIN2B, WDR4, MIR3202-1, MIR3202-2, IRAK1, MIR718, L1CAM, ALOX5AP, MAGEA1, ZNF275, EPHB1, RAB39B, CMC4,
FUNDC2, MTCP1, BRCC3, LAGE3, PLXNA3, FAM50A, GDI1, ATP6AP1, SLC10A3, TMEM187, BGN, RPL10, SNORA70, TAFAZZIN, DNASE1L1, TNFRSF10C, LRFN2, ETV6, FREM1, CLIC2, SMIM9, CTAG2, SSR4, HCFC1, PDZD4,
RENBP, ARHGAP4, NAA10, AVPR2, ZFP92, CES1P1, GPRC5A, SNORA56, MIR664B, SNORA36A, IKBKG, G6PD, FAM3A, DUSP9, OPN1LW, SRPK3, PLXNB3, PNCK, IDH3G, BCAP31, ABCD1, SLC6A8, TREX2, NEDD4L, NTRK3,
DKC1, CCNQ, EMD, OR7E91P, VAX2, ANKRD53, TEX261, CD207, F8, GAB3, TEX28, TKTL1, OPN1MW2, OPN1MW, NAGK, ATP6V1B1, MIR105-2, MIR767, MIR105-1, MPP1, PHACTR3, GABRQ, VBP1, ATP2B3, ACTR3BP2,
MAGEA8, FAM133DP, FATE1, CCT4, FAM161A, MTMR1, MTM1, MIR5192, MDFI, MIR2114, EOLA2-DT, TMEM17, MAGEA3, CETN2, UBL4A, HAUS7, IDS, VMA21, GPR50, MIR4330, SNRNP27, CNGA2, HMGB3, SNRPG, NFU1,
LOC100133920, SNORA70B, AHSA2P, B3GNT2, FIGLA, CLEC4F, EOLA1-DT, EOLA1, PRB2, EOLA2, TGFA, MIR452, MAGEA4, MAGEA10, MAGEA12, TIMCC, PCBP1, PCBP1-AS1, LINC01816, C2orf42, FAM95A, BMP10, GKN2, MCEE, MXD1,
ASPRV1, FBXO31, RAB1A, SLC1A4, MIR3126, CFAP36, XPO1, PCYOX1, CD99L2, TIA1, LOC100132215, OTX1, GMCL1, MIR3682, LGALSL, MIR4434, LOC339807, MAGEA5P, LOC100533997, DEMA1, LOC339803, SANBR, PEX13, GGT8P, ANKRD20A8P,
SNORD92, SNORD53, LOC400958, CEP68, ANTXR1, GFPT1, PPP4R3B, MDH1, DBIL5P2, FBXO48, SNORA36C, LOC644838, ETAA1, C1D, TMEM185A, MAGEA11, GPR75, PNPT1, MIR217, MIR216A, MIR216B, WDR43, LOC442028, TEKT4, SERTAD2,
MEIS1-AS3, MAL, GABRE, CSAG1, PAPOLG, REL-DT, REL, PUS10, LOC1720, LOC654342, PELI1, PRRG3, PASD1, FMR1-AS1, FMR1, PRORSD1P, USP34, PLEK, APLF, CLIP4, PCARE, ANXA4, AAK1, CNRIP1, PNO1,
KCNIP3, PROM2, ERLEC1, ASB3, GSG1L, TRMT61B, SPDYA, TMSB10, AFTPH, QRFPR, RAB11FIP5, MIR4778, BCL11A, RPL23AP32, REG3A, REG1CP, ACTR2, GLIS3, MIR4432, UGP2, GKN1, FMR1NB, RPS27A, COMMD1, CCDC88A,
PCGF1, LBX2, TLX2, LBX2-AS1, MTHFD2, MRPL53, CCDC142, LOXL3, DQX1, AUP1, DOK1, WBP1, TTC31, HTRA2, MOGS, INO80B-WBP1, INO80B, DNAAF10, ZNF2, ZNF514, MRPS5, PPP3R1, CD8A, CHAC2, GPR75-ASB3,
SMYD1, FABP1, SLITRK4, EHBP1, PSME4, EFEMP1, MIR4264, CLHC1, WWOX, TRIM43B, EMX1, SPR, SFXN5, CCT7, SMYD5, NOTO, PRADC1, MIR4780, BOLA3-DT, MOB1A, DGUOK, TET3, FUNDC2P2, FBXO41, DUSP11,
ACTG2, C2orf78, STAMBP, TPRKB, NAT8B, PPP1CB, MIR5000, ARHGAP25, LOC100505716, MTIF2, TRIM43, DCTN1, DCTN1-AS1, WDR54, RTKN, C2orf81, SLC4A5, HK2, M1AP, SEMA4F, FAHD2A, TRABD2A, PNMA3, LOC90784, PAIP2B,
ANAPC1P1, MPHOSPH10, SNRNP200, TMEM127, STARD7, STARD7-AS1, CIAO1, ITPRIPL1, DUSP2, ASTL, ADRA2B, GPAT2, FAHD2CP, CYP26B1, MEIS1, KRCC1, BOLA3, ZNF638, LOC728819, SUCLG1, GCFC2, EGR4, NAT8, ALMS1, LINC00309,
FANCL, ARID5A, NEURL3, CHMP3, KDM3A, COX7A2L, MIR934, HTATSF1, CD40LG, ARHGEF6, BRS3, MAP7D3, FHL1, SNORD61, THNSL2, FOXI3, UBE2NL, SPANXB1, HAAO, OXER1, MTA3, GGCX, MAT2A, LOC100630918, NCAPH,
VPS54
